Organism: Drosophila melanogaster
Source: Alliance of Genome Resources disease annotations
Evidence codes: IEA electronic annotation

Associated genes (1):
- CG13202 (uncharacterized protein): implicated via orthology, IEA based on DNAAF19 (Hsa)

Disease: primary ciliary dyskinesia 17
A primary ciliary dyskinesia that is characterized by autosomal recessive inheritance with inner and outer dynein arm defect, early infantile onset of respiratory distress, and variable occurence of laterality defects and has material basis in homozygous mutation in the CCDC103 gene on chromosome 17q21.
Identifier: DOID:0110621
Synonyms: CILD17; primary ciliary dyskinesia 17, with or without situs inversus
Parent terms: is a primary ciliary dyskinesia
